Organism: Rattus norvegicus
Source: Rat Genome Database disease ontology annotations
Evidence codes: ISO sequence orthology

Genes annotated directly (1):
- Sdhb (succinate dehydrogenase complex iron sulfur subunit B): ISO from ClinVar PMID:25741868

Disease: Cowden-Like Syndrome
Identifier: DOID:9002552
Synonyms: COWDEN SYNDROME 2; CWS2
Parent terms: is a syndrome; is a Cowden syndrome; is a mitochondrial metabolism disease
